Organism: Homo sapiens
Source: Harmonizome dataset GeneRIF Biological Term Annotations
Set type: biological term
Association: gene-biological term associations from literature-supported statements describing functions of genes
Measurement: association by literature curation

Genes (10):
BTG2, CCL5, CLU, CXCL10, MIR21, MIR486-1, PDCD4, PDGFB, SPRY2, TIMP3

Gene list: mirna21
